BLOOD MODULE 2 6 MYELOID LINEAGE 2
Homo sapiens, SignatureDB (Staudt laboratory)

Genes (146):
- ABTB1
- ACER3
- ACVR1B
- GPAT3
- ALDH2
- ALDH3B1
- ALOX5
- ANKRD13D
- APH1B
- APLP2
- AQP9
- ARHGAP26
- ASAH1
- ATG16L2
- ATP6V0D1
- BLVRB
- BRI3
- VSIR
- PHAF1
- THEMIS2
- CCNY
- CD163
- CDA
- CDC42EP3
- CFP
- CLEC4E
- CNPY3
- CPAMD8
- CREG1
- CRISPLD2
- CSF2RA
- CTSB
- CYP1B1
- SLC49A4
- DNTTIP1
- DOCK5
- DOK3
- DRAM1
- FBP1
- FCER1G
- FERMT3
- FGD4
- FGR
- LINC01000
- FPR1
- FTL
- FUCA1
- GABARAP
- GAS7
- GLT1D1
- HK2
- HYAL2
- IFI30
- IFNGR2
- IL17RA
- INSR
- ITGB2
- ATOSB
- KYNU
- LACTB
- LAMP2
- LATS2
- LGALS3
- LILRA2
- LILRA6
- LILRB3
- LMBRD1
- LOC100129550
- LST1
- LTBR
- LYL1
- MBOAT7
- MGAT1
- MITF
- MKNK1
- MPZL1
- MS4A14
- MS4A6A
- MSRB2
- MTMR3
- NADK
- NCF1
- NFAM1
- NKIRAS2
- NOD2
- NPC2
- NQO2
- NUP214
- P2RX1
- P2RY13
- PELI2
- PFKFB4
- PICALM
- PRAM1
- PSEN1
- PTAFR
- PTEN
- PTPRE
- PTTG1IP
- RAB31
- RALB
- RBP7
- RGS2
- RNASEK
- RNF130
- RNF135
- RNPEP
- RXRA
- S100A8
- S100A9
- S1PR3
- SBF2
- SDCBP
- SERPINA1
- SERPINB6
- SH3BP2
- SIPA1L2
- SIRPA
- SLC11A1
- SLC16A5
- SLC19A1
- SLC31A2
- SLC48A1
- SLCO3A1
- SNX18
- SRGAP2
- STXBP2
- SULT1A3
- SUPT4H1
- TIMP2
- TK2
- TLR4
- TMEM120A
- TNFRSF1A
- TNFSF13B
- TSEN34
- TSHZ3
- TTYH3
- TYROBP
- VAMP3
- VNN2
- VPS37C
- MAP3K20
- ZBTB34
- ZEB2
- ZNF516
